MAP1S
Homo sapiens, Enrichr library BioPlex 2017

Set type: proteins that physically interact with the named protein or belong to its complex
Resource: http://bioplex.hms.harvard.edu/

Genes (10):
ATG3 BTRC DBF4B FAM174A FAS FGL1 GGA1 LIPH RASSF1 TRAPPC1
